hsa-miR-3692
Homo sapiens, Harmonizome dataset TargetScan Predicted Conserved microRNA Targets

Link: http://www.targetscan.org/cgi-bin/targetscan/vert_70/targetscan.cgi?mirg=hsa-miR-3692
Set type: microRNA
Association: target gene-microRNA associations predicted using conserved miRNA seed sequences
Measurement: association by computational motif search

Genes (568):
GPATCH8, GLS, NDEL1, FBXL18, FAXC, SLC7A14, TAF1B, SLC4A10, SCCPDH, ATG2B, RAB6B, ZNF552, SCGN, CCL2, MBOAT1, ZNF800, MYO5B, KIF2A, TMEM126B, MED26, TMEM47, TMEM168, ITSN2, FGL2, TNRC6A,
XRN2, CACYBP, JAML, LUZP4, ALCAM, ARRDC3, ERMN, ICA1L, RNF175, GPR180, BAZ2B, RUNDC1, DMKN, OSTC, ZNF10, ZDHHC17, RIC8B, FOS, GPHN, RBAK, ADD3, PTPRN2, SRSF10, KRABD4, PALS1,
TESMIN, CYLD, GLCCI1, RDH14, MIER3, PPP2R5A, GAPVD1, GNAQ, ZBTB14, COL1A1, TIAM2, ARL3, CPEB2, ZMYND11, NGDN, CNIH1, ESRRB, TMTC1, GGA3, PELI2, IDI1, ADGRG4, RFX4, ZFP30, ZNF132,
EHF, MEF2C, HMGN4, BAHD1, SPAG9, ARSB, GRIK2, DNAJC8, TIPARP, SCN7A, SPIN2A, MAPT, SPIN2B, TRIM41, PDP1, SNRK, SLC16A1, ARK2C, RPRD2, SECISBP2L, PRDM10, ANGEL1, CTR9, PROCR, IPCEF1,
NR3C1, BCL9L, QPCT, ARIH1, POFUT3, CAP1, HNRNPA1, TENM4, TTK, PIM2, DDX5, SIX3, HEPACAM2, SEMA3A, BSN, EXOC6, BCL11A, ZNF37A, ZNF302, ACTR10, DHCR24, TCF12, AMMECR1, CDR2, TBX15,
BICRAL, ASF1A, RTN2, GOLPH3L, SMARCA1, TLNRD1, ZNF286A, MGAM, TMEM231, TBC1D9, ZNF568, TMEM178B, UBE2L3, IPO7, ANKRD28, POU2F1, HCFC1, SSR3, PPM1B, TAF5, BCLAF3, GLG1, TIGD3, ADAMTS6, ZNF524,
NOVA1, NID1, CDCA7, ETV5, BORCS6, EMC8, USP9Y, USP9X, H2AZ2, CCDC178, MAPKAPK2, UBR5, FZD10, C1QTNF3, SPIN1, FAM20C, TMED7, PEX26, ZNF780B, TCF24, SIRAL2, CHIC1, RAP2B, DEPDC1, SEC62,
SPOP, MEOX1, YES1, RLIM, DNAJC21, PLXNA2, ODF4, SRSF6, CORO2A, MSRB3, MIA3, AKAP9, RAB10, STIP1, HDAC8, ZNF292, NUDCD3, COX7A2L, SUMO1, SUB1, SPART, NDC1, NAB1, ATRN, SLC16A12,
NOL4L, ZNF257, BRWD1, VBP1, SIM1, WNT1, RERE, POU6F1, G3BP1, RALGPS2, GRIN3A, ZNF652, KCTD7, MED12L, WNK1, HSF2, FN1, CCDC88A, MAP3K12, GREM2, HOXC13, TRIM44, SEC16A, USP48, NEFL,
ASIC2, MAGEB18, NFKBIE, TMEM109, PEG10, DCLK1, ZSWIM6, NUDT4, SELENOT, GPX2, YWHAZ, KCTD16, AKAP6, CPNE5, PRPF38A, CHORDC1, DEPTOR, KDM5B, NRF1, SEMA3E, CTNNB1, SPRED1, KPNA3, PRKD1, PMP2,
ADRA2A, RFXAP, MRAS, SNAP25, CRK, AMER2, INSR, DGKI, CLTC, ZBTB8B, DNAJB4, MAP2K4, ANKRD12, HDAC4, KLHL23, YWHAB, IREB2, SETD1A, PHOSPHO2-KLHL23, BRIP1, SMAD2, NDST3, SLC35A5, ELOVL4, FRMPD4,
PABPC1, MYT1L, JARID2, FBXW11, ARMC8, QSOX1, KIF5C, SYNCRIP, LIN7C, RNGTT, KBTBD11, KIF5B, POU2F3, HELLS, RTN4, SHPRH, ENAH, ZBTB20, DCDC1, MEX3C, RIPOR2, UBFD1, USP31, GGACT, SREK1IP1,
PDCD6IP, VPS13D, TENT5C, RBMS2, ALX1, HSPA8, STIM2, ARL4A, YTHDF1, EPHA3, HSPH1, PTBP2, LRP6, MARVELD3, WIPF3, CADM1, SLIT2, GID4, CCDC62, TRAF3, MEIS2, ARID4A, PLEKHM1, TBC1D15, FOXK2,
BHLHE40, ZMAT1, RBM15, DKK2, FOXD2, RBM24, SERBP1, ADAMTSL1, CDC50B, BLTP3A, CCDC136, MAPRE1, ARID2, KATNAL1, FAM219A, KDM7A, REPS2, ACTA1, ATP2B2, SMARCC1, FOXO4, ZNF532, YAF2, RBM33, CSTF1,
ERP44, ECE1, DMBX1, COXFA4L3, KATNBL1, PSME3, PPP1R10, FUBP3, CSNK1A1, PTCHD1, KCTD10, RGMB, MASP1, XKRX, ONECUT1, BASP1, STC1, ATP6AP1, CELF6, DGKG, FLNC, PLEKHA2, EDA, PABIR1, NHLH2,
SPRY3, SLC32A1, QSER1, SLC8A3, TSHZ2, DENND1B, PRNP, CDH1, CNBP, TAOK1, LDLRAD4, FGF13, USP49, IL36RN, ASB1, CLEC16A, CAMTA1, AHCYL1, EIF4E3, COL4A1, KIAA1191, NSD2, GLIS3, ZBTB10, NEUROG2,
IL17RD, IGDCC4, TNPO1, TAP2, S1PR3, KRAS, AP4E1, NLGN2, CDH6, TCF4, NICN1, RPS6KA3, SSPN, RBM12, SNRNP27, FZD7, SATB1, ELL2, MSTO1, ZFP91, KLF3, LRCH1, PPARA, TUBGCP4, KIAA1549,
CTDSPL2, ZBTB40, CISD3, TMEM236, USP14, METTL16, ZZEF1, PHF13, CENPBD1P, RTKN2, MDFIC, DCUN1D3, HOXC11, EIF1AX, RCOR1, STK4, RSAD2, CCER1, ZMIZ1, KDM2A, SRGAP1, MICOS10-NBL1, SDHC, NBL1, FXR2,
FKBP4, MET, SETBP1, MRTFB, LRRFIP1, NEDD4L, GREM1, NEGR1, CAMKK2, KLHL6, LACC1, MTX3, MSL1, ARID1B, SRPRB, CTBP2, ZFP36L2, HS6ST3, IRF2BP2, NXPE3, TXLNG, SRSF8, POLR2F, MAF, TUB,
ADCYAP1R1, ST8SIA4, RALGPS1, SHC3, SHANK2, BTRC, GXYLT1, ZBTB21, FAM219B, KLHL24, ARID5B, DNAJC5, HIF1AN, LMAN1, VSIR, MTF1, ELMO1, ERBB4, PHIP, PRR3, PLAGL2, KANSL1, NFIA, SCRT1, IL17RA,
DUSP4, ARHGEF39, CBX5, RALGAPA2, PANK1, KLF12, MYLK3, AHR, CASZ1, INO80D, ZFHX4, STX11, ONECUT2, VGLL3, PTAR1, MID1, HLCS, PURB, KREMEN1, GDE1, PCDH18, FBXO32, ZBTB41, TTC7A, FZD2,
ZNF697, GJA3, ZNF24, TLL1, DBT, AFF4, LCOR, SH3TC2, EYA4, ETV1, FECH, EEF2K, NAV3, MBNL3, PRKCE, NAA50, PDK3, CADM2, SP1, DCP2, SAMD4A, CELF2, IGF1R, HNRNPA3, NSL1,
EP400, ZNF862, BCL2, SMARCA5, SNTB2, VPS53, FAIM2, FAM199X, FAM53B, ST8SIA1, ADAMTS5, GRSF1, ERC2, RBM8A, SMG1, AGPS, SNX22, MGAT3
